tRNA-intron lyase activity
Dictyostelium discoideum, Gene Ontology annotations

Catalysis of the reaction: pretRNA = a 3'-half-tRNA molecule with a 5'-OH end + a 5'-half-tRNA molecule with a 2',3'-cyclic phosphate end + an intron with a 2',3'-cyclic phosphate and a 5'-hydroxyl terminus.

Identifier: GO:0000213
Synonyms: tRNA-intron endonuclease activity; tRNA-intron endoribonuclease activity
Parent terms: is a RNA endonuclease activity; is a tRNA-specific ribonuclease activity; is a phosphorus-oxygen lyase activity
Aspect: molecular function
Evidence codes: IBA biological aspect of ancestor; IEA electronic annotation

Genes annotated directly (3):
- DDB_G0273343 (hypothetical protein): contributes to, IBA | enables, IEA
- DDB_G0282855 (hypothetical protein): enables, IEA; IBA
- DDB_G0273777 (hypothetical protein): contributes to, IBA | enables, IEA
